Organism: Mus musculus
Source: DoRothEA, low-confidence levels D and E
Confidence scale: A (highest, curated) to E (lowest, predicted from motifs or co-expression)

Confidence E, positive mode of regulation (575):
Cc2d2b, Nufip2, Phf19, Ap1g1, Gpr15, Asb1, Zfp317, Fntb, Hypk, Trp53inp1, Ankrd66, Prr30, Ss18l1, Rad54l2, Krt1, Ano6, Ehmt1, Supt7l, Rc3h2, Angel2, Dock5, Prodh2, Cldn34c4, Gp6, Cramp1,
Anks4b, Kcnj14, Stk35, Il1rl2, Serpinb6c, Kdm2a, Plxnb1, Klhl36, Ammecr1l, Wdr37, Dennd4c, Dnmt3c, Morf4l2, Cpne1, Steep1, Cfdp1, Senp5, Or4f7, Calhm5, Dnajc13, Zfp791, Mylk, Ric1, Ntm, Ckap2l,
Cldn34b1, Rit1, Synb, Dgcr8, Raet1e, Mdm4, Gpn2, Zfp60, Pom121, Lrig2, Crb1, Slc3a1, Lrsam1, Ttc39b, Smarca1, Hes5, Nr2c2, Trp53tg5, Mprip, Usp22, Folr2, Syne1, Trpc4ap, Ebna1bp2, Zscan25,
Kif1a, Slc25a38, Trim56, Llgl2, Or2t43, Ift122, Maml1, Ccar1, Snx25, Tpte, Ice1, Crbn, Rmp24, Psmd6, Dnmt3b, Tmod1, Bbof1, Ssxb3, Dbr1, Ackr3, Hemgn, Nln, Nup37, Or2t46, Kpna6,
H2bw2, BC051142, Birc6, Or2t49, Bend6, Naa16, Mia2, Raet1d, Uevld, Fam13a, Or10j3b, Scaf4, Fam168a, Irgq, Nell1, Large1, Zc3h11a, Arhgef28, Stk31, Srsf4, Dido1, Vps53, Ranbp6, Mast4, Togaram2,
Ncoa1, Bphl, Adam18, Crtc2, N4bp3, Sft2d2, Zkscan8, Baz2a, Rab2a, Mtmr3, Adipor1, Rbbp8, Krt27, Or5k1b, Cldn34b3, Catsperg2, Phf20l1, Arglu1, Tas2r131, Rere, Magee2, Mboat7, Maged2, Usp40, 4930544D05Rik,
Ythdf1, Rnf13, Nrxn1, Usp42, Ttc23l, Ssxa1, Tnfsf8, Zfp655, Macrod2, Dennd1a, Mos, Lmx1a, Or2t44, Senp6, Entrep1, Stk38l, Dnah5, Lyz3, Slc4a8, Nsd1, Polr3b, Adar, Slc6a13, Dicer1, Spocd1,
Vps72, Ssxb1, Rab3gap1, Hmbox1, Msto1, Dip2c, Spock1, Tes, Med4, Mecp2, Pdia5, Ago1, Spidr, Fdft1, Zfp652, Ppme1, Pcdhb10, Wdr72, Cfap70, Cldn34d, Drc11, Rfx3, Atf7ip2, Zbtb34, Fbxo39,
Churc1, Or7a38, Pfkp, Aldh7a1, Slc1a6, Uvrag, Msi2, Or5k1, Paxbp1, Tfpi2, Polg2, Cldn34b4, Acvr1b, Zbtb5, C1qtnf9, Gnai2, Zbtb43, Timcc, Eif1ad, Smad6, Prpf4b, Cpm, Or52e8, Gigyf2, Ccdc14,
Zfp607b, Atp2c2, Lipm, Taf8, Ntng2, Arel1, Carmil1, Etfbl, Yod1, Zfp281, Iars1, Bfsp1, Dock9, Or10j3, Tpst2, Calhm2, Cdh19, Cog6, Adgrg4, Ctnnbl1, Cldn34c1, Prpf3, Ssxb2, Nanos3, Cldn34b2,
Cldn34c2, Msl2, Or7a36, Myof, Ankrd52, Foxk1, Whamm, Or7a42, Ttc17, Iho1, Wnt9b, Sec16b, Frmd6, Cpq, Plekhh1, Asb12, Slc25a24, Or4c3, Cenpc1, Or2t47, Thsd1, E2f5, Rfpl4, Ptchd3, Kars1,
Arpc2, Kdm4b, Or1j4, Wdr26, Ykt6, Gucy2c, Tbc1d2, Fbxw8, Phf12, Olig1, Atp11a, Anks6, Mllt10, Scn1a, Pcdhb4, Mavs, Zfy1, Sh3bp2, Scn8a, Otud3, Tubg2, Chchd6, Serpinb6d, Prpsap2, Tns1,
Serpinb6e, Il6st, Slc11a2, Cyp4x1, Efcab12, Ckap4, Vnn1, Spen, Tbc1d10a, Egln2, Ptar1, Etfdh, Nat1, Nat3, Snrnp27, Gapvd1, Prdm2, Limch1, Evi2, Ssxb8, Pcdhgb2, Rcan3, Rubcn, Glis3, Nol9,
Pcdha2, Or52e8b, Msrb2, BC035947, Ago3, Ssxb5, Eif2b5, Rapgef1, Mrpl46, P2rx5, Cpb1, Zbed4, Pias2, Mrpl27, Csad, Galnt11, Tep1, Tapt1, Rusc1, Ankef1, Or2at4, Sco1, Gpat4, Mdn1, Zfp78,
Kdm1a, Msl3, Cabs1, Celf1, Cdk13, Xpnpep3, Pfas, Slamf6, Sbno1, Plcz1, Mterf2, Proser1, Zfp626, Tdg, Prkx, Mllt6, Or2t48, Lyzl1, Frmd8, Etfb, Cep164, Kif21a, Stat2, Pfdn1, Ppt1,
Mageh1, Gzmm, Ap4e1, Lrrk2, Cldn34a, Klhl12, Angpt1, Nat2, Chfr, Ccdc124, Tmem17, Zfp746, H2-Ob, Kmt2d, Zfp59, Serpinb6a, Zfp607a, 6030468B19Rik, Ces5a, Tmem263, Dcp1a, Fem1al, Nrcam, Uba7, Prrc2c,
Numa1, Acsl1, P2rx3, Cobl, Ino80b, Plscr5, Svil, C3ar1, Cst7, Tlk1, Dact2, Spag9, Tmem204, Ssxb10, Atp5f1c, Crybg2, Osbp, Zfp560, Kpna1, Fem1a, Slc38a9, Pcdhb11, Pigg, Tent4a, Trrap,
Fuz, Eps15l1, Serpinb6b, Ago2, Ep400, Rbm33, Ttyh3, Saa4, Mak, Prr14l, Alms1, Akap13, Nopchap1, Mid1, Elmo2, Smg1, Armcx5, Dpep1, Pfdn4, Cnot2, Prmt9, Gan, Slc2a6, Pts, Zfp61,
Tceanc, Ddx39a, Scrg1, Fbxl4, Gnrh1, Ppara, Galc, Trappc12, Timm23, Sptbn2, Rbsn, Capn13, Gpr88, Agmo, Xpnpep1, Sike1, Syne2, Anxa3, Zfp956, Phgdh, Zfp397, Dusp14, Larp4, Dip2b, Ssxb13,
Kmt2a, Nfatc2ip, Asic3, Cachd1, Plxna1, Ctps1, Phf2, Wdr90, Acot7, Nudt14, Gdpd5, Pcdhb12, Mpo, LTO1, Otud4, Tmem183a, Safb, Pcdhb6, Spmip9, Nrip1, Gtf2h2, BC031181, Fat2, Stat6, Sec22a,
Amfr, Zfp12, Camp, Rab11fip5, Nfyc, Purb, Zfy2, Phlpp2, Epb41l2, Pcnx2, Dis3, Or2t29, Syna, Gcm2, Gprasp2, Hivep3, Ubxn7, Far1, Ugt8a, Ighmbp2, Nmbr, Phka2, Map3k15, Ctbs, Brd1,
Resp18, Pisd, Lrrc10, Pex26, Pcdhb8, Adgrl3, Napg, Ccdc125, Lgals9, Gfm2, Slc15a2, Bbs7, Zfp850, Ctnna3, Tmem163, Smcr8, Lyg1, Mt1, Socs4, Or7a40, Khnyn, Sos1, Thnsl2, Setd5, Usp3,
Inip, Notch2, Pml, Cmtm4, Slco2a1, Ccr7, Evi2b, Rc3h1, Nudcd1, Ssxb9, Macf1, Tspan33, Clec9a, Tnrc6b, Alb, Neu3, Gpatch2l, Lamp2, Safb2, Brwd1, Ssxb6, Catsperg1, Csnk1g1, Chadl, Ubap1l

Transcription factor: Zfp128 (zinc finger protein 128)
